microRNA set: GO0016303 1 phosphatidylinositol 3 kinase activity
Species: Homo sapiens
Database: miEAA, miRWalk GO mature

microRNAs (32):
hsa-let-7i-5p, hsa-miR-100-5p, hsa-miR-101-3p, hsa-miR-101-5p, hsa-miR-10b-5p, hsa-miR-124-3p, hsa-miR-126-3p, hsa-miR-133a-3p, hsa-miR-148b-3p, hsa-miR-149-5p, hsa-miR-17-5p, hsa-miR-181a-5p, hsa-miR-182-5p, hsa-miR-18a-3p, hsa-miR-18a-5p, hsa-miR-19b-3p, hsa-miR-21-5p, hsa-miR-22-3p, hsa-miR-26b-5p, hsa-miR-296-3p, hsa-miR-30a-5p, hsa-miR-30c-5p, hsa-miR-3144-3p, hsa-miR-331-3p, hsa-miR-335-5p,
hsa-miR-346, hsa-miR-374a-5p, hsa-miR-421, hsa-miR-7-5p, hsa-miR-92a-3p, hsa-miR-93-5p, hsa-miR-98-5p
